Organism: Homo sapiens
Source: miEAA, miRWalk GO mature

microRNAs (73):
- hsa-let-7a-5p
- hsa-let-7b-5p
- hsa-let-7e-5p
- hsa-let-7f-5p
- hsa-miR-1-3p
- hsa-miR-100-5p
- hsa-miR-103a-3p
- hsa-miR-106b-5p
- hsa-miR-10a-5p
- hsa-miR-1180-3p
- hsa-miR-122-5p
- hsa-miR-1226-3p
- hsa-miR-124-3p
- hsa-miR-125b-5p
- hsa-miR-1260b
- hsa-miR-128-3p
- hsa-miR-130b-3p
- hsa-miR-132-3p
- hsa-miR-133a-3p
- hsa-miR-138-5p
- hsa-miR-146a-5p
- hsa-miR-148b-3p
- hsa-miR-149-5p
- hsa-miR-16-5p
- hsa-miR-181a-5p
- hsa-miR-181b-5p
- hsa-miR-182-5p
- hsa-miR-183-5p
- hsa-miR-186-5p
- hsa-miR-192-5p
- hsa-miR-193b-3p
- hsa-miR-196a-5p
- hsa-miR-19b-1-5p
- hsa-miR-19b-3p
- hsa-miR-204-5p
- hsa-miR-20a-5p
- hsa-miR-21-5p
- hsa-miR-215-5p
- hsa-miR-221-3p
- hsa-miR-222-3p
- hsa-miR-23a-3p
- hsa-miR-24-3p
- hsa-miR-26a-5p
- hsa-miR-26b-5p
- hsa-miR-27b-3p
- hsa-miR-296-3p
- hsa-miR-30a-5p
- hsa-miR-30c-5p
- hsa-miR-30d-5p
- hsa-miR-320a-3p
- hsa-miR-324-5p
- hsa-miR-330-3p
- hsa-miR-335-5p
- hsa-miR-346
- hsa-miR-373-3p
- hsa-miR-374a-5p
- hsa-miR-375-3p
- hsa-miR-421
- hsa-miR-423-5p
- hsa-miR-455-3p
- hsa-miR-484
- hsa-miR-512-3p
- hsa-miR-615-3p
- hsa-miR-642a-5p
- hsa-miR-652-3p
- hsa-miR-7-5p
- hsa-miR-744-5p
- hsa-miR-877-3p
- hsa-miR-877-5p
- hsa-miR-92a-3p
- hsa-miR-93-3p
- hsa-miR-935
- hsa-miR-98-5p

microRNA set: GO0004197 cysteine type endopeptidase activity
